Organism: Homo sapiens
Source: miEAA, NPInter mature

microRNAs (15):
hsa-miR-132-3p, hsa-miR-149-3p, hsa-miR-16-1-3p, hsa-miR-186-3p, hsa-miR-195-3p, hsa-miR-212-5p, hsa-miR-3064-3p, hsa-miR-3184-3p, hsa-miR-371a-3p, hsa-miR-378a-5p, hsa-miR-378c, hsa-miR-503-3p, hsa-miR-6504-3p, hsa-miR-760, hsa-miR-93-3p

microRNA set: TEX261
